# amylin receptor complex 3

Organism: Homo sapiens
Source: Gene Ontology annotations
Aspect: cellular component
Evidence codes: IDA direct assay

A G protein-coupled receptor complex that serves as a receptor for amylin polypeptide (AMY) and consists of a calcitonin receptor (CTR/CALCR) and a receptor activity-modifying protein (RAMP) 3. Amylin receptor complex 3 (AMY3) also serves as a receptor for the amyloid-beta complex. Ligand binding to AMY3 results in increased cytosolic calcium ion levels and in activation on multiple intracellular signaling pathways.

Genes annotated directly (2):
- CALCR (calcitonin receptor): part of, IDA PMID:22500019
- RAMP3 (receptor activity modifying protein 3): part of, IDA PMID:22500019

Identifier: GO:0150058
Synonyms: AMY3 complex
Parent terms: is a amylin receptor complex
